ETNK1 (Homo sapiens): relations recorded in MSigDB transcription factor motif sets

ETNK1 has its expression controlled by ETS2; LHX3; MAZ; SP1; STAT1; STAT2; VSX1.